RNA lariat debranching enzyme activity
Aspergillus nidulans FGSC A4, Gene Ontology annotations

Catalysis of the hydrolysis of branched RNA structures that contain vicinal 2'-5'- and 3'-5'-phosphodiester bonds at a branch point nucleotide.

Identifier: GO:0008419
Parent terms: is a RNA endonuclease activity producing 5'-phosphomonoesters, hydrolytic mechanism
Aspect: molecular function
Evidence codes: IBA biological aspect of ancestor; IEA electronic annotation

Genes annotated directly (1):
- ANIA_02457 (RNA lariat debranching enzyme): enables, IBA; IEA
